Organism: Homo sapiens
Source: ChIP-Atlas target genes
Method: ChIP-seq peaks within 1 kb of the transcription start site, averaged over public experiments; at most 1,000 genes are listed

Genes ranked by mean peak score (1000):
INO80D, PCBP2, ZFX, SELENOT, UBE2L3, HECTD1, NRF1, FBXW4, PRCC, TLK2, NAA25, ZMYND11, PSMD14, KDM3B, SETD2, RNF187, ANKRD40, ANKRD52, UPF1, ZNF783, MARK2, SCYL1, EIF4H, CDC27, PSMD6,
UBAP2L, LTAP1, CUL1, NSMAF, DHX30, SENP6, BAZ1B, TOP2B, MAP2K4, ZC3H7B, RANGAP1, ZNF282, RBBP6, DIS3L, DDX59, EIF2D, LRRC47, NDFIP1, FNBP4, KLHL9, PSMA1, ATXN7L3B, LEMD2, FHIP2A, INTS2,
SOX6, C11orf58, SOCS6, TRDMT1, UBE2I, DENND1B, TBCA, NAE1, ZBTB7A, MARCHF5, CPEB3, ZNF746, RC3H1, THAP3, PAIP1, TARDBP, URGCP-MRPS24, URGCP, CNOT4, SDHAF2, CPSF7, MBTPS2, PSMD3, YTHDF2, SRSF4,
ATG2A, USP24, DOCK7, SZRD1, ARPP19, CAPN2, SETD5, CPSF6, KDELR1, TMEM115, POLG, VPS36, PCNP, PHRF1, GSK3A, CREBZF, MARCHF7, CAPN7, C19orf12, BTF3, HINT1, NCKAP1, TRIM52, TSPAN10, SLTM,
NPLOC4, REEP3, JMJD1C, RDH14, GPR27, EIF4E3, CNIH1, NCOA7, FAIM, STX16, LTV1, RWDD1, SNX17, EIF2B4, ATXN10, VPS4A, AKAP7, CIZ1, ZNF32, NIPSNAP2, RBM17, SMAD5, U2SURP, SLC39A9, ERH,
VCP, SMARCE1, ZGPAT, KATNBL1, ARFRP1, CHD1L, PDXDC1, ZNF326, ACYP2, ABCB10, TUBD1, RPS6KB1, PSKH1, UBE2J1, C1orf53, ZNHIT2, RPTOR, EXOSC6, RAC1, RNF169, LPGAT1, RPL21, DDX17, POLR3E, MAN1A2,
MKLN1, GART, SACM1L, OSBPL2, RBM15B, ARFGEF2, KCMF1, TM9SF3, WDFY3, FZD6, HNRNPUL1, TENT2, SRSF10, H6PD, USP3, IREB2, DDX42, CCDC47, KPNA2, PFDN4, CASD1, VPS54, HNRNPM, WDR43, KDM4B,
TADA1, INTS15, SLC30A5, NUDT19, TMEM18, PHF3, TRIM33, DCAF5, CERS2, ZMPSTE24, HNRNPR, MIER3, UQCRH, LRRC41, PDCD7, UQCRFS1, ZNF319, USB1, PYURF, PIGY, HERC3, HDHD5, MRPL19, MAML1, SURF4,
SKP1, CUL5, TCERG1, ZXDB, YBEY, MCM3AP, VWA8, SNRPD1, SEC24B, KDM5C, PREPL, CAMKMT, YRDC, C1orf122, DYNLT2, ERMARD, RAD23B, OLA1, UIMC1, BZW1, ZBTB38, WDR45B, LONP2, ABCC11, LSM5,
UBE2R2, RHNO1, FOXM1, ZC3H4, RAD54L2, MAP2K2, SLC22A5, SEPHS1, TIRAP, RPL37A, ZC3H14, DCUN1D1, GOLGB1, ZNF22, CKAP5, ACBD6, API5, MED26, SH2D6, ZNF606, ALDH5A1, NSMCE4A, PAXIP1, CDC16, PRDM15,
DENND10, FRS2, EPM2A, PSMD12, MACROH2A1, RNF135, NCOA5, KIN, ATP5F1C, TRRAP, AP3D1, DICER1, NDUFV3, RBM33, DNM1L, DNAJC30, BUD23, FAM228B, CRTC3, VRK2, DPP3, ZNF280D, SNX9, MANSC4, KLHL42,
USP47, ZNF652, NPEPPS, SRSF11, QSER1, TGFBRAP1, PACS2, BRF1, METTL8, DCAF17, NIPAL2, FEM1B, EDF1, AMBRA1, ZSWIM7, TTC19, PFN4, RAB22A, FAM169A, SNX4, RNPEP, RMDN1, CPNE3, FAM133B, PDE12,
CCNJ, MGRN1, XRCC2, MSH6, PARD3B, LONRF2, CAND1, CUL3, E2F4, MORC2, VHL, MRS2, ZNF460, HUS1, HAPSTR1, ZNF398, WHAMM, HINT3, MOB1A, LATS1, NSD1, KPNA6, RITA1, DDX54, XRN2,
URI1, RAN, EIF2S2, SNRPB, CCDC117, PPAN-P2RY11, PPAN, ETFA, CLK3, PTPN9, PANK3, KPNA4, RANBP17, C10orf143, RBM41, RBAK-RBAKDN, RBAK, RCN2, ELAC1, FBXO30, PET117, KAT14, NUDCD3, ZCCHC3, RPL32,
PRELID3A, PARP1, NUP210, SLC35D1, C1QBP, THOC7, ATXN7, SLC25A36, EIF3B, PRDM4, RPL14, LOC100287896, LIPT2, METTL25B, ISG20L2, ADCK2, SOD1, CSE1L, PTPMT1, CELF1, USP10, RNF216, ATP5MC3, UFSP1, RNF10,
ZXDA, TXNRD3, NSD2, ZNF747, ZNF410, TAF6, CNPY4, NEK9, ECPAS, PRELID3B, FBXW11, RNF138, MAP4K5, ATL1, ARL8A, ARHGEF7, NCOA6, AGPAT3, ZXDC, DDX6, BRWD1, FBXL17, RC3H2, COQ8A, RPL22,
ATP11B, TRAM2, LRP11, LRRC37A3, SOD2, THAP5, DNAJB9, UBR3, UBE2D2, TEX14, RAD51C, RPSA, RHBDD3, EWSR1, PDCD2, NCOA4, PRPF8, GPD2, RAB11FIP2, BCL2L1, BRD1, HESX1, APPL1, CRTAP, NUP153,
ATP6V1G1, PDCD6IP, ARIH1, WTAP, HDDC2, CCNQ, TMLHE, SPRY3, EEF1AKMT1, TSPAN3, ADD1, PHC2, CNBP, HNRNPH1, AZIN1, ITPRIPL2, FBXL5, RNF14, MIDEAS, NDUFV2, ILKAP, GLRX3, GLUL, AFG3L2, H2AX,
TM2D3, RAB7A, ZFYVE9, CNIH4, UNK, ACOT2, ZC3H12C, SUSD1, DENND1A, SLC71A1, VDAC1, SFPQ, TBL2, NPDC1, RBM26, SNX5, MGME1, ZFR, GFER, CCNT1, BRD4, IDE, FBXO38, CPLANE1, STAT5B,
ANO10, ABHD5, DENND6A, PARD6B, ZNF839, STRN4, FKRP, SH3GLB1, KIF18B, ITCH, BRD7, DCAF10, UBOX5, FASTKD5, SEC22C, SRP9, EIF3A, SAXO1, RRAGA, POMZP3, LYSET, MOAP1, RBM12, CPNE1, POLQ,
ZNF862, SMARCD2, RNF7, ZFP64, TSLIG1, RBBP4, LIN9, SUGCT, MPLKIP, SRSF6, RAPGEF1, NDUFB2, RPS23, ATP6AP1L, IFNGR2, ZNF354B, CLCC1, C2orf42, CRPPA, TARS3, ZNF343, TMEM117, COPB1, CEBPG, SRF,
PCNX4, PRRC2B, CAPZA2, INPP5E, JAK1, CDK1, TMEM106B, ATAD1, SMNDC1, STX17, COP1, MAN2A2, BLVRA, UNC50, COA5, USP14, RSRC1, ZNF777, GCFC2, KCTD3, MTDH, PHLPP2, AMFR, FUT4, DIDO1,
SCAF8, ZC3HAV1L, SLK, LRRC58, DNPH1, SS18L2, HNRNPA0, CANX, SIMC1, FANK1, MOB4, NSD3, TUSC1, RESF1, CDCA7, BOD1, NDUFC2-KCTD14, NDUFC2, TDRD3, FUCA2, LOC100289561, ZMYND12, PPCS, CCDC30, SYPL1,
ZNF407, PARK7, MTHFD2L, PI4KB, PHF8, TCTN1, AFF4, MTMR9, ARPIN-AP3S2, ARPIN, TACO1, MRPS2, PIERCE1, PPP1R9A, PRDM10, PHYKPL, ZNF302, LUC7L3, DNAJA2, ARHGAP21, ZNF337, TMEM131, TESK1, RPS15, RTEL1,
ABR, HACD3, FBXO7, DVL3, TATDN2, INVS, ERP44, AGO2, ZYG11B, RIMOC1, NACC1, LOC107984974, PRPF39, KIAA0232, BPTF, DHRS4, USP22, KAT6A, ZNF12, IFT57, FAM20B, EIF2AK4, PAXBP1, ELAVL1, PNN,
LARP1B, REPIN1, RCC1L, UBXN4, SS18L1, PSMA7, ADGRA3, CYREN, COX18, TRMT2A, RANBP1, PHC3, GBE1, NAP1L4, CENPV, CTNNA1, TICRR, PABPN1, HDGFL3, RAB18, PRKAR1B, ZNF605, PM20D2, HROB, C1orf21,
NFKB1, ZKSCAN8, POMK, DYNC2I1, PSEN2, KIFBP, AADAT, TMED10, PAN3, ZNF148, WAPL, CD276, PDS5A, CLPX, ARIH2, TNPO1, YIPF4, EEF1A1, NAPEPLD, NBPF12, FEM1C, SCAF11, TRPC4AP, ATPAF1, RNF115,
POLR3C, EDEM1, SCOC, STK3, NPM1, ZNF623, OARD1, NFYA, ZNF500, PKD1, EIF4G1, NFYB, ENOX2, VDAC2, ABL2, PUM2, EEA1, STK35, RAVER2, DPP8, ARL2BP, RASA2, RIF1, PUS7, ZNF445,
NIPBL, XPA, CIBAR1, LBR, SUGP1, SLC35B4, MAU2, SULT6B1, CEBPZOS, DIS3L2, ZNF592, NDEL1, GGA2, SREK1IP1, CWC27, OTUD7B, MRPS26, HERPUD2, POM121, B4GALT7, HPS6, ZMYND8, DNAJC25-GNG10, DNAJC25, ARHGEF11,
TRIP11, SCMH1, ZNF624, NCOR2, IFT54, ZBTB45, RAB4A, SPG7, KHNYN, CBLN3, ZFAND5, GLO1, WDR26, STAU1, DUS1L, ZDHHC1, TPRA1, WNK1, FBXO11, NF2, B4GALT6, MTCL2, SPIDR, VKORC1L1, DGKE,
C17orf67, SUN1, RWDD3, AKAP10, TSLIG3B, TARBP2, SRI, SESTD1, SEPHS2, MISO1, MKRN1, DDX19B, AARS1, ZNF24, TTC21B, H3-3A, HLCS, USP40, SENP5, AGK, RPL6, RNF103, PTPN11, NOXA1, NAA30,
MCMBP, KDM1A, XPC, LSM3, RDX, DENND6B, FXN, TDG, RPL3, VAX1, EIF5, MLST8, PSMC6, THAP4, ATG4B, ZNF189, MRPL50, GALK2, COPS2, ARL10, GTF3C6, ZFP30, UBTD2, PSMB7, MANEAL,
EID2, HSPE1-MOB4, HSPE1, HSPD1, TAF4, HSPA9, UCKL1, MTREX, DHX29, YLPM1, NRBP1, SUGP2, DENR, ARMC6, RNPS1, DEGS1, AP3M2, UBE2J2, RPL35, RNF146, H2BC26, H2AC25, ARPC5L, NGRN, COMMD10,
TRIM44, RPLP1, MED15, EPS15L1, SFT2D3, PATJ, BPNT2, KANSL2, PSMB2, ZSCAN32, ZNF174, DYNLL2, BIRC6, PPM1B, SMARCA4, ULK2, MFF, RBM6, LIG3, BAG3, ANKRD54, ACSL3, ZNF180, SSH1, TOMM20,
OBSL1, INHA, ATIC, NPEPL1, ERBIN, TMEM9B, USP34, R3HDM2, PERP, PBRM1, KLC2, GNL3, ZNF275, DCPS, CCSER2, RAP1GDS1, FAM168B, LRRC40, EIF4ENIF1, MBTPS1, RBM14-RBM4, RBM14, RAF1, HMGN1, DGCR8,
SCAND1, NFKBIA, MRPL21, IGHMBP2, IDNK, AVEN, TOR1A, TBK1, RAB2A, DLD, SNAP47, PFKL, JMJD4, SDCCAG8, OAT, CEP170, IBA57, TFAP4, BLTP3A, WASF1, CDC40, TEPSIN, NDUFAF8, C7orf25, LARP4B,
PHF5A, ACO2, RBM25, TARBP1, ICA1L, SHOC2, RUSF1, BBIP1, SMG1, MAGEF1, GRSF1, CLIP1, TAF7, TXNDC17, KIAA0753, EMC8, COX4I1, ATR, ARMH3, SNRPB2, FAM120B, DRC8, SLC39A6, RANBP3, METTL9,
TTC9C, PSMG4, HNRNPUL2, PSMC2, CCNT2, DEPDC1, EIF1, DIP2C, CDK9, SLC9A8, TSEN15, DMTN, SCARB2, FAM47E, RPP38, IPO7, EIF2AK2, ZNF639, MAPK9, INKA2, GRK6, DDX20, LYRM9, GAPVD1, RTF1,
PPP2R2D, F8A3, F8A2, F8A1, ZKSCAN2, OSTC, HSD17B12, GORASP2, TMEM62, NUP42, YIPF2, TIMM29, ASB13, TK2, PSMD2, DUSP16, MAD2L1, UBA2, MANBAL, PXK, RAB32, MAP1LC3B, FBXO31, LPIN1, GALNT11,
ZSCAN25, NIT2, SMIM10L1, PRH1-TAS2R14, GTF2IRD2B, C15orf61, LIMD1, PSMC1, MICOS10-NBL1, MICOS10, BLOC1S4, TMEM250, KIAA1549, ATMIN, MON1A, DDX23, ACSF3, SCLY, ATP5MJ, IRF2BP1, TRAFD1, GTPBP1, C8orf76, TMEM138, CYB561A3

Factor: ZNF711 (ZFX family zinc finger ZNF711)
